# Glycine cleavage complex

Organism: Homo sapiens
Source: Enrichr library Jensen COMPARTMENTS
Set type: proteins located in a subcellular compartment
Resource: http://compartments.jensenlab.org/

Genes (72):
PKM, RIDA, ZNF521, ACSM1, NFU1, SLC25A18, VPS52, SHMT1, MTHFD1L, GLDC, SLC25A38, IBA57, SDS, RNMT, DLD, SARDH, AMT, MTHFR, GRHPR, LIPT2, AGXT, PPP1R17, ADCY10, SLC25A16, PCK2,
PC, BHMT, DECR1, COA8, CPD, MYBPH, GCSH, PRG4, GSR, MTR, PRKAR1B, GCG, CLN8, CEL, TBXT, LRBA, GCGR, CTH, GCDH, THRSP, PDHX, MPG, LIPT1, SRR, WNT10A,
ISCA2, FH, GLRX5, ENO3, ME3, LTB4R, SCGB1D2, LIPM, LDHB, NFS1, LIAS, COX5B, CFAP410, SLC6A9, PRR16, GLYCTK, SHMT2, BOLA3, PLA2G15, APOH, GUSB, OCA2
